microRNA set: CRB1
Species: Homo sapiens
Database: miEAA, NPInter mature

microRNAs (18):
hsa-miR-335-3p hsa-miR-532-3p hsa-miR-195-3p hsa-miR-140-3p hsa-miR-101-3p hsa-miR-1236-3p hsa-miR-3144-3p hsa-miR-1304-5p hsa-miR-186-3p hsa-miR-424-3p hsa-miR-3188 hsa-miR-497-3p hsa-miR-15b-3p hsa-miR-16-1-3p hsa-miR-203a-3p hsa-miR-15a-3p hsa-miR-188-3p hsa-miR-922
